Organism: Mus musculus
Source: Gene Ontology annotations
Aspect: biological process
Evidence codes: IDA direct assay; IEA electronic annotation; ISO sequence orthology

Genes annotated directly (3):
- Crtc1 (CREB regulated transcription coactivator 1): acts upstream of or within, IDA (occurs in hippocampal neuron; occurs in dentate gyrus) PMID:23223304
- Rbfox2 (RNA binding protein, fox-1 homolog (C. elegans) 2): involved in, ISO; IEA
- Sod2 (superoxide dismutase 2, mitochondrial): involved in, ISO; IEA

GO term: negative regulation of membrane hyperpolarization
Any process that stops, prevents or reduces the frequency, rate or extent of membrane hyperpolarization.
Identifier: GO:1902631
Synonyms: down regulation of membrane hyperpolarization; down-regulation of membrane hyperpolarization; downregulation of membrane hyperpolarization
Parent terms: is a negative regulation of biological process; is a regulation of membrane hyperpolarization
Regulates: negatively regulates membrane hyperpolarization
